Relations of Homo sapiens FAM181A in curated interaction databases, through Pathway Commons

FAM181A interacts with CLYBL (BioGRID) [PMID 33961781]; DIS3 (BioGRID) [PMID 33961781]; PSMG3 (BioGRID) [PMID 33961781]; YAP1 (IntAct) [PMID 24525233].